# Sialuria

Organism: Homo sapiens
Source: Orphanet rare diseases and associated genes

A rare disorder of sialic acid metabolism characterized by excretion of large quantities of free sialic acid (predominantly N-acetylneuraminic acid without any morphologic evidence of storage within any subcellular organelle), mildly coarse facial features and hepatosplenomegaly. Growth and development are rather normal, however some affected individuals were reported to have moderate developmental delay, slight motor delay and mild intellectual impairment. Additional clinical features may involve macrocephaly, mild small airway obstruction, frequent upper respiratory tract infections, transient failure to thrive, seizures and sleep apnea. Signs and symptoms can be transient, especially in infancy.

Associated genes (1):
- GNE (glucosamine (UDP-N-acetyl)-2-epimerase/N-acetylmannosamine kinase): disease-causing germline mutation(s), PMID:20301343

Identifier: ORPHA:3166
Parent terms: is a Disorder of sialic acid metabolism
